microRNA set: TRIM67
Species: Homo sapiens
Database: miEAA, miRTarBase mature

microRNAs (62):
- hsa-miR-6129
- hsa-miR-505-5p
- hsa-miR-1321
- hsa-miR-3612
- hsa-miR-6736-3p
- hsa-miR-4692
- hsa-miR-6127
- hsa-miR-328-3p
- hsa-miR-4476
- hsa-miR-6884-3p
- hsa-miR-146b-3p
- hsa-miR-7106-5p
- hsa-miR-6797-5p
- hsa-miR-212-5p
- hsa-miR-495-3p
- hsa-miR-3173-5p
- hsa-miR-1226-3p
- hsa-miR-4660
- hsa-miR-374c-5p
- hsa-miR-5688
- hsa-miR-6799-3p
- hsa-miR-4645-5p
- hsa-miR-6876-5p
- hsa-miR-4756-5p
- hsa-miR-1915-5p
- hsa-miR-3202
- hsa-miR-6800-3p
- hsa-miR-4733-3p
- hsa-miR-4784
- hsa-miR-1249-5p
- hsa-miR-4755-3p
- hsa-miR-4268
- hsa-miR-4448
- hsa-miR-6859-5p
- hsa-miR-765
- hsa-miR-4739
- hsa-miR-4673
- hsa-miR-4712-3p
- hsa-miR-6130
- hsa-miR-4796-3p
- hsa-miR-4779
- hsa-miR-7976
- hsa-miR-650
- hsa-miR-6840-3p
- hsa-miR-874-3p
- hsa-miR-4804-3p
- hsa-miR-4510
- hsa-miR-6841-3p
- hsa-miR-4514
- hsa-miR-4720-3p
- hsa-miR-1911-3p
- hsa-miR-3916
- hsa-miR-655-3p
- hsa-miR-541-3p
- hsa-miR-3157-3p
- hsa-miR-3150b-3p
- hsa-miR-3125
- hsa-miR-874-5p
- hsa-miR-6133
- hsa-miR-4443
- hsa-miR-3942-3p
- hsa-miR-502-5p
